Organism: Mus musculus
Source: miEAA, miRWalk GO mature

microRNAs (25):
- mmu-miR-103-3p
- mmu-miR-107-3p
- mmu-miR-136-5p
- mmu-miR-145a-5p
- mmu-miR-146a-5p
- mmu-miR-149-5p
- mmu-miR-15a-5p
- mmu-miR-17-5p
- mmu-miR-181a-5p
- mmu-miR-19b-3p
- mmu-miR-1a-3p
- mmu-miR-22-3p
- mmu-miR-223-3p
- mmu-miR-24-3p
- mmu-miR-27a-3p
- mmu-miR-27b-3p
- mmu-miR-297a-5p
- mmu-mir-29a
- mmu-miR-29b-3p
- mmu-miR-301b-3p
- mmu-miR-340-5p
- mmu-miR-34b-5p
- mmu-miR-425-5p
- mmu-miR-541-5p
- mmu-miR-9-5p

microRNA set: GO0048662 negative regulation of smooth muscle cell proliferation
